Gene set: TBX2 33478486 ChIP-Seq IMR90 Human Lung
Species: Homo sapiens
Database: Enrichr library ChEA 2022
Study: PMID:33478486
Set type: target genes near binding peaks of a transcription factor in ChIP experiments
Resource: https://maayanlab.cloud/chea3/

Genes (2354):
KANK3, RFTN1, CIMAP2, ARMCX4, COL6A2, PCSK9, ADGRL4, ADK, HGFAC, ABTB1, CIB1, ST20-MTHFS, PTGER3, SSRP1, SLC30A9, PDIA5, MSLN, HOXB5, GRIK3, DPEP3, PSCA, RIPPLY2, RSPO1, WRNIP1, ARFGAP1,
SLIT2, EPS8L2, ADCY3, SLC39A6, LAMC3, CDC42BPB, HELZ2, ZNF786, ARHGAP22, GLT8D1, MED17, TTYH2, KDR, FXYD6-FXYD2, PHLDA1, GNMT, GALNT6, WBP2, SNX21, LYPD6, ZNF624, FSCN2, CCDC78, SERTAD3, SEMA6D,
DOCK4, SERPINB6, FAM13B, FUOM, TSSC4, UNC93B1, GPER1, ADAMTS10, NHLRC4, AOC2, LOXHD1, BARHL2, PAQR6, GIT2, RXRA, TMEM132D, DUSP9, MFSD2B, NCKAP5L, TRMT10B, DAB1, EVI5L, FKBP2, EPB41L5, LRRC72,
KALRN, HTR5A, EHD3, UTF1, SLC22A3, LEFTY2, PRELID3A, ACE2, RFX3, LCN15, IRX1, CLDND2, CACNA2D4, ATOH1, TP53TG3, CD8A, SUGP1, NNAT, GPR155, MUC5B, UBTD1, RASSF5, SLC16A9, PCDHGA11, DNA2,
AMER3, MYO5A, PHF2, LYPD1, TAGLN2, POU3F2, RGN, NFKBIZ, MSANTD4, PLP2, GNB3, MCM10, TPM2, IGHMBP2, TNNI2, PAPOLA, PHTF2, LRRC4C, MTA1, MAP6, PFAS, ANKRD28, DLL3, CHRNA4, DPP9,
ABCG1, DNAH17, ABCD1, ALG13, TP53I11, CHAD, GLS2, SH2D3C, NSMF, CLDN3, GAGE12D, NOL3, GFRA3, GPATCH2L, ZDHHC15, ROCK1, CHST6, ASB10, SLC24A4, ASIC4, SLC37A2, ACTL7B, GINS1, KHDRBS2, STOX2,
EMID1, CIPC, SPMAP2, HSF2BP, NAP1L3, YBX2, GDF5, CSNK1G2, GALR2, STARD8, PGGT1B, CRHR2, KAT6A, SRP72, CLIC6, ZNF843, ZNF80, SLC8A2, DIDO1, SHANK2, GALNT9, ANG, LHCGR, TRIM47, GJB3,
TMPO, SLC16A13, WTIP, NFIL3, CT47A9, DYDC1, SFI1, MAPK8IP2, PKDCC, SDHAF1, TEKTL1, DST, IRX6, CATSPER2, MAP1LC3A, SERINC2, SLC4A3, EIF2A, MCM7, TMEM41B, SHD, MRPS24, HTR6, WDR45B, FGF13,
PITPNM1, ZNF418, ZFAND5, ESRP2, SLC2A5, SHANK1, SLC39A12, ZNF672, ADCYAP1, GRTP1, KCTD16, FASN, DENND4A, TUBA8, SIGLEC1, MYF5, XPO7, NELL1, COL12A1, FUT9, ZNRF4, ABCG5, GPR45, IGF1R, NPR2,
EIF4E, NFATC2, RUNX3, FAM163B, OSBPL2, ADAMTS13, RGS2, PDPN, SCN4A, ABCG4, FAM177A1, ZDHHC1, ATP4A, SLC4A1, TMEM41A, NMB, ADAM8, CD1D, DPEP1, FLYWCH1, CELSR2, HCFC1R1, MPRIP, SMIM22, MGAT3,
PDGFRB, AKNA, DHRS1, RMDN3, AP3D1, PDE4C, FOXB2, TMEM64, OTOP1, TNFRSF18, MYD88, AKIP1, STAMBPL1, ANKS6, CERCAM, FGF8, FLNB, KRT8, JAM2, ABHD2, CACNG8, PRR5, KLHDC4, PFKL, PRR18,
SLC5A1, BLACAT1, RYR1, GPM6A, WDR90, COMT, SLC16A3, ARHGAP26, ZNF660, MRPL57, ZNF32, LHX8, F3, PITRM1, FTHL17, GAGE1, BCL11B, STK32C, ZP3, ISL1, TRIM60, PRSS56, KCNN3, GSPT2, BMP4,
CNTFR, MOB3A, ANO9, TMEM132E, CLUH, TMEM97, IRF4, MTHFD2, DLGAP4, YPEL3, YLPM1, FOXI2, TACR1, TRIB2, FRMD6, CCDC57, PCNT, GNA14, LCN1, FES, FBXO27, MPC1L, UCKL1, MCCC1, ZIC4,
PISD, CALHM3, DSTYK, PDLIM7, TRAM2, GPRC5B, DYSF, CACNA1G, ABL1, CCER2, SECISBP2L, JAKMIP3, PPIC, MST1R, TET3, FNBP1L, SS18L1, ANKRD30B, AADAT, PHYHIPL, FAAP20, EPHA10, GCSAML, ERLIN2, LCE3A,
FAM184B, PNRC1, GPR75, PDE6B, RHBDL1, ZNF669, FEZF1, LAMA2, SMIM5, CYP24A1, KANK2, ZNF703, RFPL2, ATP1B2, GMCL1, TVP23A, UBC, RIC3, KREMEN2, SEC14L4, GAS6, RAB29, TOB2, NHLRC2, DYNLT1,
FAT1, KRT18, DPYS, HAP1, ACTG1, TOX2, APLF, LRIG1, PLEKHG5, GSK3B, PLEKHG6, ZNF853, MDGA1, ZNF423, NYAP2, DCAF12L1, RHBG, NDUFV1, PROM1, PRICKLE3, RNPEPL1, PRKAR2B, NSG1, GSE1, HR,
MCOLN1, PAX9, PRAP1, SPTBN2, RAX, ATP9A, ADAMTSL2, ING1, TMEM45B, NR5A2, ABCA1, INO80, AIFM3, CD5, LRCH2, SYT1, EPC1, SLC25A34, FAM133B, LRCH1, TKTL2, MKRN3, JUNB, MYT1L, P2RY1,
TBX3, KY, LYSMD4, ENOX1, HTR2C, RWDD1, UNC13B, TGIF1, GGT7, CARTPT, SMIM17, EVA1C, DLAT, ARHGAP4, BIRC2, PGLYRP1, TMED2, GMPPB, RELN, PHLDB1, TTC31, EBNA1BP2, SFXN2, ST3GAL1, NOC2L,
FBXO36, CTDSP1, CAV1, LRRFIP1, SYNPR, PPP3R2, SPIRE2, PSMD6, NAB1, NTRK1, BET1L, ACTR8, KDM2A, FSCN1, BAIAP2, ZNF529, LDHAL6A, SMOC2, ZNF778, FBXO39, EPC2, ARHGEF2, ABCB9, SMPD1, MED30,
DTX1, FRMD4B, RMI2, MCM6, SHISA8, PABPC3, NHERF2, FGF16, CDK3, ATP2A1, AIRE, PTPRA, C1QTNF9, RABGEF1, ZNF789, TGOLN2, HJURP, VPS16, HAS3, MID1, NUDT10, NUDT8, CTCFL, UBXN1, CIDEA,
KIF1C, FBN1, ETNK1, OR1K1, UBE2A, MEIS3, MICAL3, ARHGEF39, PACS2, KDSR, ZBTB48, EFNB2, POMP, CCND1, GDE1, POLG, PAX7, NPAP1, NCOA5, TBX1, PRKACA, SLCO5A1, EIF4A2, ETNPPL, GREB1,
FOXF1, TNFRSF25, VWCE, ZNF697, ARHGEF19, CMTM8, CPQ, SLC38A10, PRRG1, ADCY8, MAU2, MYLK3, ATP8B3, CRIP2, KDM6A, TP53TG3D, SOX14, ZBTB7A, KCNA1, MAN2A2, ENTPD2, CORO1A, RABL6, AFAP1L2, GRK1,
CYP11B1, RPS24, JPH1, CD34, CRYBA2, SOHLH1, RGS16, TRPM4, FREM3, ELP6, ZNF248, DLK2, CRTC2, NPAS1, TTC39C, MXD1, MED16, RASGEF1A, FGF14, HIF3A, KLK10, PTMA, PDK4, DDX5, PALM,
PHYHIP, CDH1, CNTN4, ARL6IP4, AP3B2, LRRC8B, ARRDC1, FBXO5, PTBP3, TEX19, ZGLP1, SLC5A5, RIPK2, SLC35E3, L3HYPDH, TSPYL2, DPP6, TMPRSS12, DUSP6, PPP2R2B, CGB7, SPRY2, PGF, NKAIN4, PTPRF,
SLC3A2, ST6GAL2, PLTP, MT1M, SYT17, MXRA5, TUBB2B, NDUFAF5, CNKSR3, ZNF785, RASGEF1C, MYBPC2, COL1A1, ERRFI1, COL20A1, HMG20B, ZBED8L, DNAI2, ATG2B, MOB2, ADAM22, CYP1A1, OXT, CDKN1A, NRN1,
UNC45A, WDR44, DMXL2, HMGN4, PURB, GPX1, STXBP2, FAM107A, OSBPL9, TUBA1C, ZNF160, GPI, SCNN1G, LSM4, TTC7B, ZAP70, USP36, CLK1, GAPDH, OXGR1, CELF4, NFASC, AGO4, BMP3, CBX1,
S1PR4, CDKN2B, TAF10, CTDSP2, ADAMTS20, KCNK16, RHOQ, MYCN, FIBIN, SRPRB, WNT5A, BNIP3, GADD45B, LTBR, CT47A3, AIFM1, TEKT4, COL25A1, NR0B1, ZMYM2, TBX10, DZIP1, RAD21L1, USH1C, LRP2,
MFSD1, RASGRP1, OR10Q1, NPHS2, SBF1, SVOPL, RAPGEF3, LIMK1, BRD1, NT5C1B-RDH14, CACNG3, JUN, USP34, TNRC6A, SPX, SIDT2, MYOD1, MICAL1, SLC41A1, SYNE4, RAF1, MRPL40, KLF6, CCDC112, DUSP26,
TAOK3, OAZ1, NAIF1, PTK6, SORD, ING5, TOP1MT, GLUL, SEC16A, NANOS2, CMTM1, NRXN1, RNF44, LY6K, LHX6, FZR1, SSH2, TET1, CYB5A, ARHGAP6, ZFP3, ADAD2, DLC1, ZFPM2, HELT,
ZNF507, RCOR3, SMCR8, RYR2, PRDX1, NUAK2, MLXIP, RPS21, SIX5, PNPLA5, NCR3LG1, SPATA22, NR5A1, DCAF5, TRPM2, GPR35, GPR173, RPL13, CHEK1, TACC2, LIMK2, AMPD2, STAG1, ACADSB, SIK2,
EFNA1, SERTAD2, ARF6, ADO, TWIST1, USP11, UBASH3B, PHPT1, NTNG1, LHX9, SAMD14, CHRAC1, ERO1B, VWA1, KCNJ8, TRA2B, RHOT2, PTCH2, KLC4, ARHGAP40, ING2, RANBP1, ANKLE1, TINAGL1, ZFPM1,
TM9SF1, DLX4, PEG10, ACVR1C, NCOA3, DAZL, AHRR, MBNL3, MESP2, EVPLL, UBXN10, CYTL1, COL6A1, KAZALD1, ALOXE3, SIN3B, TBCEL, SIM1, SLC39A10, ACSS2, FZD7, SLC45A4, BCKDHA, TCF7, CABLES2,
NUMB, ZSCAN25, LONRF3, IRX4, TLL2, PER1, MOB1A, MAZ, F7, ABLIM2, BCAR1, PCBP3, FBXL14, CLVS2, FIGLA, CAND2, IRX5, CHRND, MEGF8, REST, CNTNAP5, CHAC1, PHTF1, SPO11, PRR23A,
SLC17A9, GREB1L, COMMD5, ARHGAP36, L3MBTL1, FER1L5, PPIF, KCNH3, WNK3, C1QL1, CRTC1, FBXO31, FAM178B, RAB11FIP4, SLC7A14, MIER1, IL34, JADE2, ZNF331, GNAO1, TNFRSF13C, TP73, PLAU, GJC2, HS6ST2,
CNIH3, IRF2BPL, TTLL12, SH3GL3, ARGLU1, ABTB2, CA4, HIP1R, TESK2, LOC93622, HS3ST1, PARL, CREBBP, FBXO2, FGF17, TMEM176B, CCAR2, AVPR2, PRSS16, ROBO2, ACO1, SND1, TSPAN15, PTPRO, CDH8,
ATE1, SFRP2, TOPAZ1, WDFY4, SPRY4, RAB8B, GNE, RPL18A, CPAMD8, NPBWR1, UNKL, PF4, WNK2, TMEM106B, RPS6KL1, D2HGDH, RPL38, EXD3, RPS7, GALNT3, MAL2, PHF12, EPHX3, PRRX1, STRIP2,
DCAF12L2, SEMA4B, CDC42EP4, KIFC3, PDE11A, CACNB3, SHC4, CUL4A, PPP1R3B, WDFY1, SLC6A1, ZDHHC11, BOLL, PTH2R, BBS7, FBF1, RFC2, NRP1, PEBP1, CIMAP1D, FAM167A, OBSCN, ISYNA1, CYBA, ARHGAP25,
FFAR4, OLFM3, GYG2, RANGAP1, MAPK14, MAP7D1, CTBP2, ATF4, ABAT, SPON2, NCAN, RHCG, TPD52L2, PRR22, HLF, GRK7, POM121L12, ANO4, POU3F1, KDM5B, TCEA3, IQSEC1, GPR158, ATP13A1, CHMP1A,
FGF22, STARD3, PPP2R2D, RBFOX1, GRIK1, CDK9, CCNA1, EPHA4, LY75-CD302, LMO7, COL22A1, PCDH1, ZAR1L, NABP1, COL9A1, PAX3, TCIRG1, OLFM1, PRRT2, DUSP23, ATAD2, USP9X, RBM4B, NEURL4, REEP5,
PLEKHH3, CELSR1, ARL6IP1, PRDX3, TNKS, LCN8, SYBU, MROH8, TBC1D24, CCDC185, NANOS3, CHMP7, PLCB2, KHK, FBXW4, PEMT, PNPLA7, WASF1, HPDL, PTPN14, L1TD1, PNLDC1, SSH3, F10, MROH1,
KCNG1, DDX39A, MADCAM1, PPP1R16B, CCDC87, KIF18B, SPNS2, FIBP, ARSK, JMJD8, JAG2, LMTK1, HS3ST3B1, DNTTIP1, VHL, RAPGEF1, SSTR5, B4GALT4, ACAT1, PNN, OTOP3, CYBRD1, PLEC, PTGDS, MTCL3,
RNF125, CHST3, PCDH8, SPNS1, GNAI3, RP2, CSRNP2, ARHGAP8, TOR1A, SLC35F3, SCN3B, CACTIN, OPRK1, PPARG, HECW1, ENOSF1, NIPAL4, NAA60, TNFSF13, COL9A2, PSAPL1, WNT7B, KCNA5, USP38, TRPM5,
TBKBP1, CPLX2, HOXB9, SYCE1L, PLD6, CITED1, EMILIN2, EEF1A2, NOTCH1, EXOC3, LRCOL1, PRKCH, FGF11, DIRAS1, ARID3A, ZSCAN18, TCAIM, KIAA1210, ST3GAL6, ATCAY, RPS15, SLC22A11, SYK, GADD45A, ECHDC2,
AEBP2, RAC3, SCNN1D, TMEM130, VPS51, GAD1, GTSE1, TTLL10, ZNF232, MVD, NLGN4X, TPBG, ADAM11, ZNF678, MBD3, TCP1, ZNF449, ARHGAP12, CES4A, CLNS1A, GMNN, MYH14, CERK, AGTRAP, DUOX1,
PIGY, RNF2, DNLZ, TMC5, SH2D3A, HS3ST3A1, COLEC11, DPP8, TAF9B, LRFN1, MAX, GATA2, ASMT, SSBP2, AXIN1, STBD1, ZC3H18, OVCH1, MAPK11, NHLRC1, CCDC188, TGFB3, EFNA3, DESI1, AKAP8,
CRTAC1, IMMT, TMEM183A, ELAVL4, CBR3, CCDC83, EGLN3, PPL, ZMYND8, RESP18, ANKRD46, NCLN, PITPNM2, SLC12A4, TCF3, DENND3, MAN1A1, GPC4, FAM13A, RNF113B, LOX, FOS, PARP1, MDM2, KCNQ1,
HSD3B7, RAD52, TMEM215, PAOX, TFPI2, CNPY2, NPC2, MAGEB17, LRRFIP2, CPNE9, TFCP2L1, BCL2L1, TP53I3, EXOC2, PLA2G7, AHNAK, BBX, ZNF496, HTR7, SLC9A8, CBX7, SARDH, CSMD1, LMTK3, CDK13,
AFG2B, MAPRE2, ZFAND2A, ZNF627, HSPB1, UNC80, NTMT1, MYH10, PTGER2, PLCB4, ALS2, SDK1, CHADL, LMO4, RGS20, MYO7A, SWT1, ADCK5, SPHK2, RSRP1, NAP1L5, CDX2, RABAC1, GABRB2, ZFP37,
ACTN1, BEX2, MTA2, POLD1, RGPD8, RAB27B, NMUR1, ZNF454, REC114, CAST, RNF34, FEV, CCND2, GRIN2A, AMOT, RPTOR, GATAD2A, RNF141, KIF4B, CHD4, OSR1, UHRF2, UBE2I, TMC6, IGF2,
RFX4, PCDHB16, RAD54B, SLC6A19, NADK, EEF1G, FOXRED2, RPL36, CPT1A, TRERF1, MAGEB1, FADS3, ASAP3, CRB2, TRIM29, COX6B2, GPR39, NEUROG3, NCBP3, PXDC1, SPATA16, AANAT, WSCD2, MOSPD2, RIMS2,
EPPK1, NR2E1, TNNT3, GLRX2, MAP3K8, COX4I2, JOSD2, C2CD4C, PCGF3, PPIL2, RARRES2, RPL10, NINL, RPS3, UTS2R, SLC38A11, USP6, CLDN1, PYCARD, COL16A1, EIF4G2, MACROD2, THRAP3, SHISA2, KRTAP10-2,
TESC, HOXB3, ARL5C, MXRA8, PAK6, PLEKHN1, FAAP100, ST8SIA5, NUDC, BCAN, TFDP2, KCNK7, MEX3D, KIF3C, RRBP1, TMEM132A, SLC5A7, DOT1L, DOLK, TSTD1, GDF7, PAX8, IRS1, ELMO3, TRAPPC2L,
DOK4, PLXNB1, SLC16A14, MRPL4, RGS3, MRGPRE, UGP2, FAM228A, FAT2, SLC25A32, OSBPL5, CCT4, DLGAP3, SCAMP5, ARMC7, ADRA1D, ACADL, DNMT3L, AGAP3, MAFG, IRF3, RNF213, RPRML, TTYH3, SOCS3,
ST6GALNAC5, MARK4, ITGA8, NEK6, RPS4X, MPC1, BTBD2, IGSF9B, GPR139, IGFALS, TMEM63C, RLF, RAC2, CDC34, PRKCE, TBX6, RBMXL3, KDM4B, SEC24A, HIC1, COL4A2, AIF1L, TMEM120A, GPRASP2, ZNF550,
ZNF611, TNFRSF21, GAK, ZDHHC8, RAB1B, DNAJC4, CC2D1A, CCNJ, PFKP, STAC, PAK3, ETAA1, BUB1, MFNG, ZBTB7B, TDRD7, PLIN4, AGL, RASA3, ANXA3, IFITM5, MATN1, TRIOBP, SCN4B, CD7,
TMEM184A, CTRB2, ELL3, ZSWIM8, DHRS7, IL1RAPL2, PPFIA4, CHRM2, ADARB2, NUDT16L1, ARID3C, ARAP1, POTEA, CACNA1E, PMPCA, ZC3HAV1, DLG3, SRSF10, SLITRK2, ANKRD13D, PTPN6, TBC1D9B, NOD1, GSG1L, PTH2,
SCUBE1, KREMEN1, CHST9, ADM2, G3BP2, PDE3B, STUB1, KLF10, FBLL1, PROKR1, ADGRD1, POLR3E, NAPG, LMNA, RBL1, C1QTNF8, DNAJB6, SAMD11, GPR146, EIF5, ERAP1, SACM1L, DNAH10, CGGBP1, NXPH1,
KCNH2, RBBP8NL, SYT8, BIN2, CASP7, FN3K, GPR137, DAGLB, CLDN5, NPR3, PIK3C2B, DUT, FUT7, WDR37, GPR63, ID1, CCP110, DHRS3, RGS10, GALNT13, EMB, TBC1D16, BMP6, RPE, CSK,
DPEP2, ABCC8, BEX1, GOLIM4, ASPDH, ABCA2, ARHGEF16, NEURL3, ZACN, CCDC14, SRSF2, TMEM87B, CCDC154, SIN3A, NPAS2, YJEFN3, ALDH18A1, GAGE2D, OCRL, SNED1, MTOR, SPIB, CDKL2, INF2, NWD2,
CBLN2, FBXO9, SFXN3, SLC25A10, KIAA1217, TUBGCP6, ANO7, CAMKV, TNFRSF4, SLC12A9, SERPINH1, RASSF10, HSD17B1, PIM1, AMN1, MATK, NAALADL1, NPPC, HOXC12, NAGK, RALGDS, CTSC, SLC30A1, AGXT, PAWR,
KRT9, NFATC4, EVPL, CKAP4, CDKN3, PATZ1, STK35, PRKAR1B, CUL1, RASGRP2, KLHDC9, THOP1, ADAP1, SYT2, CCAR1, COL6A5, ITGAE, TCEA2, HTATIP2, TLE3, DDIT4, SLC32A1, SYT6, ZFP30, DEF8,
PCP4L1, VDR, CEP131, DIP2A, CLK3, GAL3ST2, MASP2, NAA16, TRIM8, SYCP2, PRSS41, TSPAN12, EVX1, INPP5A, DCAF15, VOPP1, TMEM129, MTNR1B, TUFT1, TMEM9, CPXCR1, G2E3, CLSTN3, UNC119, SCIN,
SHANK3, ZNF276, AMZ1, DCTD, ZNF485, IVD, RGS12, KRTAP4-1, CCDC42, TTC38, SV2C, ACAP2, MLF2, SOX13, CHAT, CITED2, OSBPL1A, CYP26A1, MIOX, MAP3K11, SLC38A3, TIE1, RBMS1, WDR48, SERPINB5,
LRRC37B, FST, ANXA2, PSTPIP2, TIMCC, ADRB2, AKT1, SSTR2, INPP5F, ARC, ABCA7, RFNG, ITGB8, AMH, GOLM1, HMBOX1, CTXN1, OPRL1, UCHL1, MARVELD1, CAMK2G, RASAL1, ZNF600, RPL10A, ADAMTS7,
CSNK1D, SNTG2, PAEP, TNS1, OPCML, QPCT, GLIS3, SOCS2, CPSF3, CPAP, OVOL2, NPY2R, FARP2, FAM131A, ZNF541, TJP3, ELMO1, OCEL1, HES7, UNC5A, CACNB4, CLTC, ADAMTSL4, CHID1, KCNK3,
HSPH1, ADGRE2, MRC2, THRB, CCDC88B, FOSL1, PCDHAC1, MMP17, USF1, PKN2, PAX5, ADAM33, LAT, MEI1, ACAN, LRRC14B, CYP26B1, TRIO, SAMD4A, TMEM231, THAP5, LIME1, UBXN4, LMF1, NHSL2,
TMSB4X, ADAM23, ZC3H4, SOX15, GNG13, DDA1, DDI1, FAM229A, DCBLD1, AJAP1, DPP3, CYP7B1, LAMP3, TRIM62, PRKAR2A, PPP1R14A, VASP, DIAPH3, NIFK, TDRD5, ZNF556, NDUFS7, DNASE1L2, GGACT, L1CAM,
PRSS22, SLC6A18, GRM4, SLC35F2, DVL2, PSD, TSPYL6, ZFYVE28, HOGA1, SLC27A5, GADD45G, SLC25A3, DPYSL3, SEPTIN6, NADSYN1, NFIC, SECISBP2, BROX, LOXL2, SLC16A1, UACA, NGB, RIN1, CHL1, NCAM1,
CT47A2, LSP1, GJD2, DNAJC5, NDRG2, CYP27B1, PUM2, GALNT10, HOMER3, DOK7, RSPO2, FGD3, GRK6, ADAMTS19, TCERG1L, HOXC5, UBXN2A, SNCB, PTX4, ZNF808, IGLL1, CT47B1, IGSF8, AGA, POU4F2,
ZNF74, NMRK2, PBX3, SLC35D3, TTC39B, TBX5, FEM1A, CALCB, SPEG, CYP1B1, MIEF1, SSUH2, SHTN1, DLL4, GLG1, ZNF598, MAGEE1, PTTG1IP, ZHX3, RTN4RL1, HDAC4, TNPO2, KLHL41, TEF, ITGB1,
SCARF2, ZNF8, SLC6A5, CRBN, GPRASP1, LLGL2, IGDCC4, KL, FGR, TPM4, MAEL, EXOC6B, TCEAL4, ZNF322, SOX7, RB1CC1, ACTB, DNAJC10, CPNE5, ADGRB2, GTF2A1L, ECT2L, GPSM1, AP1M2, MYL12A,
ASIC2, HPN, MIB2, LTBP4, TKTL1, TRPC7, TRIP6, AGRN, KIF1A, ESRRA, HVCN1, MARS2, NPB, SBK3, EPN3, EMC9, MATR3, DUSP7, CDX4, PLK2, TMEM243, DLX6, CHERP, SIRT3, RNF223,
CBFA2T3, MTFP1, TMEM240, GSTO1, INSL6, PLD1, ATF7IP2, ANPEP, SEPTIN11, M1AP, AKAP12, GNAS, B3GAT1, LIN9, GPR83, REPS1, NEFM, EN1, PRKCZ, RPL22, R3HCC1L, ELOVL4, ACBD5, ADPRM, MTF1,
SERINC3, TMEM278, ULBP2, AKR1B1, LRP1, SHF, NXF3, ICAM1, PIEZO1, ADCY4, F2RL1, ACAP3, ATP2C2, MNMIP1, GPC5, HOXD10, NFYC, TSPAN14, ANKRD62, SYNGR1, ETS2, ADORA2A, GDAP1L1, CROCC, SLC4A11,
PARP8, FGFR3, GRAMD4, RPS19BP1, PNPLA6, LRFN2, TRIM36, PHF19, WDR74, EDARADD, RET, CBX6, IFT88, IL10RA, ESPNL, AP2A1, PAX6, MRTO4, IDI1, ZNF143, IGLL5, DGKK, DBF4, GPRIN2, BTG1,
NRXN3, MAP2K2, SENP6, OVOL1, SIX1, STARD4, CDH5, HS3ST2, TMEM80, IST1, CLCN7, MAVS, VPS18, PGPEP1, IFNL4, AURKC, TEX2, SCNN1A, REPIN1, ZBTB49, CHRNB1, NAT14, NPDC1, NOL4, ARHGEF18,
LZTS2, GIGYF1, VSIG10, EFNB1, ESRRG, TLR2, RAB38, RNF122, UBL5, SLC35G3, SLCO2B1, PDIA2, SH3BP2, SLC37A1, LCN10, FIZ1, GML, PPP6R1, KIAA0513, REXO1, CCDC93, AP1B1, SLC34A3, ATF3, SESN1,
SH2D4B, ADCY6, UBAC2, LRRC43, DMRTA2, RPL7A, DMTN, ELAVL3, SLMAP, TPM1, PMM1, STRN3, ZNF320, RSPH3, DNM3, P3H3, ZNF141, THUMPD2, CHIT1, ETV4, NASP, GDI2, BPHL, VGLL2, LZTS3,
SLIT1, WNT1, WDFY3, APBB1IP, ARPC5L, ADRA2A, MSANTD1, LHFPL3, PLA2R1, BRSK2, DIXDC1, ACHE, GPT, IL11, DYNC1I1, PTGDR, TPCN2, ARID1A, SLC39A4, PDE1C, MYO10, PNMA2, KLHDC7A, DECR1, PAPLN,
SALL1, PRPF6, EPHB1, TPSD1, GATA6, GTF2IRD1, LNPEP, CHST15, JMJD7, CT47A12, SLC46A3, PRKCA, ZER1, RAB37, TNK2, HLX, MAK16, TRPM3, ADGRG1, CYB561, LSR, GADD45GIP1, PROCA1, CCKBR, RADIL,
CAMKK2, PNMT, TTPAL, STAB1, ELL, GPATCH8, SDK2, SLC45A1, PIM2, MYBL1, KCNJ14, TMED4, OPRM1, ZNF213, FH, FNDC3A, TH, FRMD3, HMGA1, PSMA8, NFATC1, ATP2B2, PARP10, CADM3, TRHDE,
SEMA5B, DPH7, HAUS7, POMC, HOPX, KRTAP5-9, DYRK3, COX5A, PLXNB3, ARHGEF25, CLN6, TRIM35, PDZD4, EPAS1, HSPD1, VWA2, DDOST, ZC3H12D, SALL4, LEP, SHISA9, CXCL12, FBXO28, ZMIZ1, IL17RD,
FOXQ1, ACTA1, NGEF, PRR7, SLC16A11, RAPSN, CXCL14, ZNF442, NUCLEOLIN, POMGNT2, RPS6KA2, DBNDD1, QPCTL, CGRRF1, NR3C2, PRMT1, TBL3, WDR27, GRHL2, ACSS1, SSC5D, GET4, SRMS, BHLHE41, STC2,
SCNN1B, PRSS57, CLDN10, ZNF469, SIM2, CEP295, RMND5B, CGN, SPATS1, SLAIN2, KIAA1671, TM2D2, PRSS27, RAB39A, CAPG, TADA1, ZNF292, BCAP31, ALOX15, LRAT, KCNA6, ANK1, SHOX, SEPTIN9, PRR35,
VENTX, SPRED2, LRP6, NTF3, SLC38A2, PACSIN1, ATP9B, GHSR, SQSTM1, ARID4B, INTS1, TCF24, TNFRSF8, XPR1, RNF224, MERTK, COL27A1, ORAI3, UBA3, EVX2, GPR132, FCHSD2, EVA1A, RFPL3, PSAT1,
ABCA13, AXIN2, EIF4G3, PIWIL4, HCK, NTSR1, ALOX12, SLC25A39, PERM1, MYO15B, PKP3, THBS1, PGBD1, EEF1A1, ZFAT, LHX3, RCAN2, GRIN3A, HINT3, RPS6KA3, TMEM52, GLYCTK, OR7D2, CCDC187, PROKR2,
ITGB4, POR, NEFL, SRSF9, KLHL17, EMILIN1, FAT4, FBXO3, HSPA8, NR1I2, TMEM44, GRM1, PRAF2, ESAM, CNTN5, OVCA2, ITGB2, IGDCC3, CEMP1, BRPF1, PEPD, KCNJ6, TMEM169, NMNAT3, RASEF,
ONECUT1, RIPPLY3, ELMO2, PTHLH, SLC61A1, TTLL7, ZNF804B, ZNF439, IL18R1, SFRP4, MDK, TBR1, ARID5A, RIMS1, CHD5, FTMT, CCDC181, RRAGC, BUD13, ABCA10, MCM2, HTR1B, PLXNA4, CASC3, TRIM67,
BCOR, KMT2B, CEP350, TRIM17, DKC1, SOX17, TSPAN32, EDN3, WT1, GGN, ISM1, NELFA, OSBPL8, C1QL2, STK17B, SPTBN5, ACER1, BAHD1, CEBPZ, FAM3A, PCDHA12, CCPG1, GTF2F1, TMEM259, UBE2J2,
EIF1B, CA10, PPP2R5E, RAPGEFL1, MKNK2, HUS1B, MGAT2, SLC22A6, SERTAD1, RNF17, PTH1R, BCAR3, PCDH19, MFSD8, GFRA1, MYO3A, CNKSR2, SIX6, HSPA4L, PCLO, CYYR1, SUOX, VAMP7, ABCB6, PDE5A,
MAP4K2, CLDN11, PTGIR, CPT1C, VEGFA, GGT5, CACHD1, WAPL, GABRQ, ARHGEF6, CRABP2, INS-IGF2, ARHGEF17, ANKRD30A, SLC35G5, SSR1, PSPN, TMEM204, ZNF410, N4BP3, NCOR2, CFAP74, ASIC3, TARDBP, DUSP1,
PDE4A, EMX1, ZC4H2, NKPD1, CLOCK, MICALL2, DAAM1, TEAD2, P4HA1, SMC4, GAGE12G, RPL3L, SLC4A2, MAGEB10, TBX4, PDE3A, CLPTM1, MYBBP1A, ABO, ADRA2B, QRFP, RTKN, CSRP2, CYP2W1, FBN2,
DSC2, NETO1, MEIKIN, NIPSNAP3B, CDC14B, TREX2, SMTN, AQP1, MKLN1, COL18A1, RCC2, ZNF273, PRDM12, MAN1C1, C1GALT1C1L, MEGF6, MGAT1, WDR86, GALR1, PGAM2, POLR2H, SFMBT2, S100P, ARL8B, PCDHA13,
SATB2, SPPL2B, LRP4, CSNK1A1L, CETN2, CERKL, ST13, LVRN, BDNF, WWC3, FANCD2OS, CLDN18, CPNE3, RPL3, USP3, CEP170B, BRINP1, MISP, HS6ST1, PLK5, GZMM, MBTPS2, RNF150, GPR108, SPATA33,
NUP153, HYKK, ZNF343, IREB2
